Gene list: alg14
Species: Homo sapiens
Database: Harmonizome dataset GeneRIF Biological Term Annotations
Description: ALG14, UDP-N-acetylglucosaminyltransferase subunit. This gene is a member of the glycosyltransferase 1 family. The encoded protein and ALG13 are thought to be subunits of UDP-GlcNAc transferase, which catalyzes the first two committed steps in endoplasmic reticulum N-linked glycosylation. Mutations in this gene have been linked to congenital myasthenic syndrome (CMSWTA). Alternatively spliced transcript variants have been identified. [provided by RefSeq, Mar 2015] (NCBI Entrez Gene Database, 199857)
Set type: biological term
Association: gene-biological term associations from literature-supported statements describing functions of genes
Measurement: association by literature curation

Genes (3):
- ALG14 (ALG14 UDP-N-acetylglucosaminyltransferase subunit)
- ALG2 (ALG2 alpha-1,3/1,6-mannosyltransferase)
- ALG13 (ALG13 UDP-N-acetylglucosaminyltransferase subunit)
